Organism: Bos taurus
Source: Gene Ontology annotations
Aspect: biological process
Evidence codes: IBA biological aspect of ancestor; IEA electronic annotation; ISS sequence or structural similarity

Genes annotated directly (5):
- DCTPP1 (dCTP pyrophosphatase 1): involved in, IEA; ISS
- ENPP1 (ectonucleotide pyrophosphatase/phosphodiesterase 1): involved in, IBA
- ITPA (inosine triphosphatase): involved in, IEA
- ENPP3 (ectonucleotide pyrophosphatase/phosphodiesterase 3): involved in, IBA
- SMPDL3A (sphingomyelin phosphodiesterase acid like 3A): involved in, IEA; ISS

GO term: nucleoside triphosphate catabolic process
The chemical reactions and pathways resulting in the breakdown of a nucleoside triphosphate, a compound consisting of a nucleobase linked to a deoxyribose or ribose sugar esterified with triphosphate on the sugar.
Identifier: GO:0009143
Synonyms: nucleoside triphosphate breakdown; nucleoside triphosphate catabolism; nucleoside triphosphate degradation
Parent terms: is a catabolic process; is a nucleoside triphosphate metabolic process
